Organism: Caenorhabditis elegans
Source: Alliance of Genome Resources disease annotations
Evidence codes: IEA electronic annotation

Associated genes (1):
- tlk-1 (Protein kinase domain-containing protein;Serine/threonine-protein kinase tousled-like 1): implicated via orthology, IEA based on TLK2 (Hsa)

Disease: autosomal dominant intellectual developmental disorder 57
An autosomal dominant intellectual developmental disorder that has material basis in heterozygous mutation in the TLK2 gene on chromosome 17q23.
Identifier: DOID:0061031
Synonyms: autosomal dominant mental retardation 57; INTELLECTUAL DISABILITY, AUTOSOMAL DOMINANT 57; MRD57
Parent terms: is a autosomal dominant intellectual developmental disorder
